GO term: ATP-activated inward rectifier potassium channel activity
Species: Gallus gallus
Database: Gene Ontology annotations
Description: Enables the transmembrane transfer of a potassium ion by an inwardly-rectifying voltage-gated channel, where the inward rectification is due to a voltage-dependent block of the channel pore by ATP. An inwardly rectifying current-voltage relation is one where at any given driving force the inward flow of K+ ions exceeds the outward flow for the opposite driving force.
Identifier: GO:0015272
Parent terms: is a inward rectifier potassium channel activity
Aspect: molecular function
Evidence codes: IEA electronic annotation

Genes annotated directly (2):
- KCNJ11 (potassium inwardly rectifying channel subfamily J member 11): enables, IEA
- KCNJ8 (Potassium inwardly rectifying channel subfamily J member 8): enables, IEA
